prothrombin deficiency
Xenopus tropicalis, Alliance of Genome Resources disease annotations

A thrombophilia that is characterized by bleeding symptoms due to low levels of circulating prothrombin, and has material basis in autosomal recessive inheritance of homozygous or compound heterozygous mutation in the gene encoding coagulation factor II, also known as prothrombin, on chromosome 11p11.

Identifier: DOID:2235
Synonyms: congenital factor II deficiency; factor II deficiencies; factor II deficiency; hypoprothrombinemia; hypoprothrombinemias
Parent terms: is a autosomal recessive disease; is a hemorrhagic disease; is a thrombophilia; is a Inherited Blood Coagulation Disease; is a Coagulation Protein Disorders
Evidence codes: IEA electronic annotation

Associated genes (2):
- f7 (coagulation factor 7 (serum prothrombin conversion accelerator)): marker via orthology, IEA based on F7 (Rno)
- f2 (coagulation factor II, thrombin): implicated via orthology, IEA based on F2 (Hsa)
